# sumatriptan

Organism: Homo sapiens
Source: DSigDB
Evidence: ChEMBL activity

Targets (1):
- AQP4 (aquaporin 4)
